Phenotype: Elevated urinary 4-hydroxybutyric acid
Species: Homo sapiens
Database: Human Phenotype Ontology gene annotations
Description: An increased amount of 4-hydroxybutyric acid in the urine.
Identifier: HP:0032528
Parent terms: is a Elevated urinary monocarboxylic acid level

Genes with this phenotype in their diseases (2):
- ALDH5A1 (aldehyde dehydrogenase 5 family member A1): succinic semialdehyde dehydrogenase deficiency (OMIM:271980)
- NDUFB10 (NADH:ubiquinone oxidoreductase subunit B10): mitochondrial complex 1 deficiency, nuclear type 35 (OMIM:619003, 1/1)
